abnormal coat/hair pigmentation
Rattus norvegicus, Rat Genome Database, Mammalian Phenotype annotations

irregular or unusual pigmentation of the hair

Identifier: MP:0002075
Synonyms: abnormal coat color; abnormal coat colour; abnormal hair pigmentation; coat: color anomalies; coat: colour anomalies
Parent terms: is a pigmentation phenotype; is a abnormal coat appearance
Child terms with annotated genes: diluted coat color (1); white spotting (1); absent coat pigmentation (1); abnormal agouti pigmentation (1)

Genes whose perturbation gives this phenotype (2):
- Ednrb (endothelin receptor type B): PMID:8570650
- Rab38 (RAB38, member RAS oncogene family): PMID:15112108

Further genes annotated to more specific terms (3):
Atrn, Kit, Tyr
